microRNA set: positive regulation of behavior (GO:0048520)
Species: Mus musculus
Database: miEAA, GO Annotations indirect mature

microRNAs (7):
mmu-miR-136-5p, mmu-miR-15a-5p, mmu-miR-15b-5p, mmu-miR-181a-5p, mmu-miR-24-3p, mmu-miR-324-3p, mmu-miR-541-5p
